PMC8268371-12885 2021 8511 MOESM1 ESM.xlsx-Common up-Common ETCC-006 And ETCC-010 Genes Overexpressed Compared To MCF10A P-Value 0 05
Homo sapiens, Enrichr library Rummagene signatures

Study: PMC8268371
Set type: gene sets mined from supplementary tables of open-access papers
Resource: https://rummagene.com/

Labelled up (98):
ABCC3, ANKRD9, ARHGAP29, ARMCX3, ASF1B, AXL, BDNF, CALU, CAP2, CBX6, CCDC80, CCDC9B, CCND1, CD68, CDCA3, CDH24, CENPK, CFL2, CNN3, COL4A1, COL4A2, COTL1, CPNE7, CSF1, DLC1,
DLG4, DONSON, DRAP1, DSN1, DUSP4, DYNC2H1, EIF5A2, EPB41L2, F3, FBN1, FBXO17, FILIP1L, GALK1, GCLM, GINS2, GPR176, HABP4, HJURP, HMGA2, INSIG1, ITGA4, ITGA5, ITGB5, KCNAB2, KCTD17,
KIF3C, KIFC3, LARP6, LOXL2, LPXN, MAP1B, MAPK12, MATN2, MCM10, MCM5, MCM6, MICAL2, MOK, MXRA7, MYBL2, NRP1, NRP2, NT5E, NUCB2, PAQR4, PCDH7, PKMYT1, POFUT2, PRKCA, RAD51AP1,
RAI14, RELT, RRM2, SCRN1, SELENOM, SEZ6L2, SH2B3, SMTN, SPC25, SPOCK1, SPRED1, SYDE1, TK1, TMEM54, TPST1, TSPAN5, UACA, UBASH3B, VEGFC, VLDLR, WDR62, WDR76, ZEB1
